Organism: Rattus norvegicus
Source: Gene Ontology annotations
Aspect: molecular function
Evidence codes: ISO sequence orthology; TAS traceable author statement

Genes annotated directly (2):
- Ywhae (tyrosine 3-monooxygenase/tryptophan 5-monooxygenase activation protein, epsilon): enables, TAS PMID:8694795
- Hspb1 (heat shock protein family B (small) member 1): enables, ISO

GO term: protein kinase C inhibitor activity
Binds to and stops, prevents or reduces the activity of protein kinase C, an enzyme which phosphorylates a protein.
Identifier: GO:0008426
Synonyms: diacylglycerol-activated phospholipid-dependent PKC inhibitor activity; diacylglycerol-activated phospholipid-dependent protein kinase C inhibitor activity; PKC inhibitor activity
Parent terms: is a protein serine/threonine kinase inhibitor activity
